# DNA conformation change

Organism: Rattus norvegicus
Source: Gene Ontology annotations
Aspect: biological process
Evidence codes: IEA electronic annotation; ISO sequence orthology

A cellular process that results in a change in the spatial configuration of a DNA molecule. A conformation change can bend DNA, or alter the, twist, writhe, or linking number of a DNA molecule.

Genes annotated directly (2):
- Hhex (hematopoietically expressed homeobox): involved in, ISO
- Abl1 (ABL proto-oncogene 1, non-receptor tyrosine kinase): involved in, IEA; ISO

Further genes annotated to more specific terms (20):
Hmgb2, Hmgb3, Hnrnpa2b1, Ly6h, Hmgb2l1, Top1mt, Top3b, Top3a, LOC134485624, Hmgb1, Top1, Ercc3, Mterf1, Top2b, Wrn, LOC134483981, Top2a, Blm, Hmgb1l2, Hmgb2l2

Identifier: GO:0071103
Synonyms: DNA conformation modification
Parent terms: is a chromosome organization
Child terms with annotated genes: DNA topological change (11); DNA geometric change (9)
